Organism: Danio rerio
Source: Gene Ontology annotations
Aspect: biological process
Evidence codes: ISS sequence or structural similarity

Genes annotated directly (3):
- aplnra (apelin receptor a): involved in, ISS
- apela (apelin receptor early endogenous ligand): involved in, ISS
- aplnrb (apelin receptor b): involved in, ISS

GO term: positive regulation of blood vessel endothelial cell proliferation involved in sprouting angiogenesis
Any process that activates or increases the frequency, rate or extent of blood vessel endothelial cell proliferation involved in sprouting angiogenesis.
Identifier: GO:1903589
Synonyms: up regulation of blood vessel endothelial cell proliferation involved in sprouting angiogenesis; up-regulation of blood vessel endothelial cell proliferation involved in sprouting angiogenesis; upregulation of blood vessel endothelial cell proliferation involved in sprouting angiogenesis
Parent terms: is a positive regulation of endothelial cell proliferation; is a regulation of blood vessel endothelial cell proliferation involved in sprouting angiogenesis
Regulates: positively regulates blood vessel endothelial cell proliferation involved in sprouting angiogenesis
